# LNCAP

Organism: Homo sapiens
Source: Harmonizome dataset Klijn et al., Nat. Biotechnol., 2015 Cell Line Gene Expression Profiles
Set type: cell line
Association: gene-cell line associations by differential expression of gene across cell lines
Measurement: gene expression by RNA-seq

Human prostate carcinoma, established from the left supraclavicular lymph node metastasis from a 50-year-old man with prostate carcinoma in 1977; cells were described to be androgen-sensitive. (BRENDA Tissue and Enzyme Source Ontology, BTO_0001321)

High expression (1279):
PPP3CA, MPC2, GNMT, CFAP69, HERC3, SORD, DHRS7, SPON2, FBXL17, RASSF3, PPP3CA-DT, RDH11, AMD1, EFNA5, NKX3-1, SLC45A3, MAOA, AIDA, DBT, ELOVL5, SLC30A4, MAN1B1-DT, NDUFB4, C19orf48P, ENDOD1,
DCAF6, ZBTB45, ALDH6A1, SLC25A10, RTCA-AS1, KDM6A, USP54, SNHG9, LDHD, GTF2H2, GTF2H2C_2, EFCAB12, FBXL22, IVD, CLGN, GULP1, MALINC1, HOMER2, CDK19, TREX1, RWDD2A, STEAP2, UFSP1, CHKB-DT, LOC100507395,
EIF4EBP3, CHPT1, NUP93, PLPP1, PEX10, PRKACB, ARFGEF3, STEAP1, SYNE4, BARD1, NFIX, CTBP1-DT, FAAH, FECH, TEX264, MYO6, ECH1, LINC01278, GAMT, STK39, CCNH, PHAF1, NAAA, ARG2, PEX11G,
SCAMP4, HMGN2P46, ARHGEF26, SLC25A11, PLPPR2, ATPAF1, PITPNA, PLPP6, LOC100652972, NUDT8, PHF12, CDIPTOSP, DNAJC30, WSB2, TSPYL1, SMCO4, IDH1-AS1, FYRD1, APEH, ELOVL7, SETD7, MBLAC2, RBM15B, BBS4, H2BC21,
LINC00235, CENPN, MESP1, PRKAR2A-AS1, C11orf71, PPP1R10, ROGDI, ATP6V0E2, RNF41, SNORD88B, THTPA, CIRBP-AS1, SRSF8, TMEM184C, SNRPN, CYB5D1, TM7SF2, RPL22L1, FADS2, DOLK, JMJD8, TOLLIP-DT, ADAT3, DCST2, ZNF613,
SNURF, ZNF561-AS1, SPECC1L, TKFC, CSKMT, LINC01144, CYB5A, BDP1, SAMD13, ABCC4, LINC01530, MIA3, OSCP1, DHCR24, AGTRAP, CPT2, RUNDC1, GTF3C6, PCCB, CNDP2, ATP5F1D, ABHD2, SUOX, MRPL41, ACACA,
H3C10, FGFRL1, PURA, COX18, NDUFA7, SNORA50C, LOC100129484, SCOC, DEGS1, MLLT1, DGKQ, PYCR3, CCNI, CKB, ANK3, HYPK, TIGD6, PRMT9, SLC26A1, AP3S2, PRMT6, TRIM68, GDPGP1, CAB39L, PLPP5,
LIMCH1, EXOC3-AS1, SEC22C, USP43, SMKR1, ST3GAL1, GMPPB, ACTL10, UQCC2, CYB5D2, FASN, THRAP3, NDUFB10, MBLAC1, MAZ, SHBG, LOC100130548, SLC25A16, LOC143666, GNRH2, PAK4, STXBP5L, TRPM4, MARVELD2, CAMKK2,
CCDC57, SCMH1, ABHD14A-ACY1, MLST8, PLEKHH1, MXD4, ZNF772, ACADSB, CNFN, SRRM2-AS1, TLCD1, TMEM134, PLEKHB1, ACY1, NLRX1, USP46-DT, FXR2, STUB1, GFOD2, TMEM52, SVIP, UNKL, SCAND1, RNF187, MTCH2,
MPP2, LRSAM1, LOC646214, LOC100652758, NDUFAF3, PEX39, MYCBP2, SPRYD4, ERGIC1, LRBA, FAM174C, PSKH1, LRRC58, SNRNP48, CCAR1, CDH26, TADA2B, GAS6-AS1, JPT2, H1-2, CRIPAK, H2BC13, CCDC106, FBXO28, CPTP,
BBOF1, SIL1, ZNF812P, URB1-DT, MMAA, GABARAP, TP53INP1, SYCP3, SELENBP1, FAN1, NAA38, TANC1, ENO1-AS1, POLR2E, TAOK3, NEIL2, TUT1, TCAIM, NUDT19, TTC8, ECHS1, CCDC125, LYPLAL1, CATSPER2P1, RNF138P1,
ILF3-DT, C20orf144, FOXN3-AS1, VPS37C, GCAT, SLC2A4, LOC554206, LOC100272217, CFAP263, ZBTB10, TRUB1, CMC2, RABEP2, C1orf116, SPATA20, RPL23A, LOC100506634, CPNE3, SAMD15, TP53TG1, TXNRD2, FAM162A, ARPIN-AP3S2, ZBTB7B, CLN8,
GRIN3A, MYL5, TMEM254-AS1, ZNF132, AKR1A1, MAGEF1, MAK, TYSND1, MCAT, APRT, DCST1, CIPC, TMEM198B, ERI2, CBY1, TMEM192, HSD11B2, DANCR, TCTA, SNTB2, EPPK1, SLC25A33, FEM1A, CLCN3, BTBD2,
BLOC1S6, ACSL1, H2BC18, POLR3H, TAF1L, MBOAT2, MRPL20, TMEM25, LCMT2, CSPG5, SREBF1, MPHOSPH9, ECHDC2, LENG9, B3GALT6, LRFN1, ATP5F1B, H2AJ, ATP5IF1, CBX4, AOC2, C20orf96, MPI, PPP2R2A, RDH12,
DECR2, LPP-AS2, ADGRL1, SH3RF1, SLC46A1, EXOC3L1, IL17RC, SNORD88C, ZNF30, LOC284600, LARS2, ELK4, ZBTB42, PNPLA7, IGF2R, KDM6B, RPL29, CISD3, GUSBP15, SSPOP, ENDOG, HSD17B4, ESRP2, TBX1, H2AC15,
DNAAF8, NVL, CIRBP, CFAP70, EME2, CCDC159, ECI2, ZNF239, FAM53C, C9orf43, DCXR, TLE3, NUDT16, KBTBD7, ZNF511, SAR1B, METTL26, SLFNL1-AS1, RAB26, SFXN2, C22orf46P, UQCC5, PRDX2, GTSE1-DT, PLEKHH3,
UBE2E2, BLTP2, PCGF3, TMEM129, LONP2, PIK3R2, TTC12, SLC44A4, SERINC5, EID1, KRABD2, RNF10, GNG5, GRINA, ACTRT3, HINT2, ZNHIT2, SLC25A45, TNRC6B, FSCN2, HOXC6, ZNF446, FYCO1, LOC100129104, ETFBKMT,
PICK1, NIPSNAP1, PIGH, ADCK2, NDUFV2, C2orf76, TMEM187, TRIM23, H4C8, SLC27A5, CCDC85C, GSPT1, SENP3-EIF4A1, CNOT12, AJM1, ISOC2, ACAA1, TMEM141, EPM2AIP1, LOC100505666, PRSS54, EHF, SESN1, GRIN1, CASTOR1,
H2AC17, LOC100289098, CFAP184, BPHL, FBXO25, FAM120C, GTF2A1, CAMTA2, SLC49A3, PDHX, TTC3P1, CCDC78, ZNF32, DNASE1, MLX, H2AZ1, MMAB, GATA2, COQ8B, NFIC, GTF3C1, ATP5ME, HEBP2, PRR34-AS1, SURF6,
KLHDC9, AMACR, IP6K2, PEBP1, ZNF678, ELMOD2, JMJD4, H2BC20P, SETMAR, H2BC7, ZNF497, ETFDH, TMEM179B, LRRC56, ZNF674-AS1, PRR7, CARNS1, TRAF4, ABCA2, TMEM79, FLJ37035, FAM86EP, TAOK2, FKBP5, PRDM10-DT,
C1RL, IRF2BPL, FAM53A, NME3, NUDT2, CYB561D2, ARMCX5-GPRASP2, NUDT16L1, RAB3D, UBQLN2, RPP25L, LEO1, FBXW9, TIMM8B, RHBDD3, STK36, ZNF747, C1QTNF3-AMACR, MCCC1, C10orf95, DTWD2, LOC100128288, C10orf95-AS1, PNPO, POLDIP2,
PIGY, ACADS, H2BC11, CERS4, CHD3, SLC33A2, PCYOX1L, MGST2, ZNF320, MRPL49, STAP2, MGRN1, HOOK2, GATD3, LINC01521, PARK7, FAM13A-AS1, FAM151B, PTPA, LOC100130093, CENPS, SLC22A23, SLC22A1, UQCR11, TNPO2,
GPRASP2, CYB561, RER1, CALR, MTERF4, TMEM144, ATOSA, ANGPT2, DNAL1, ZNF433, TMEM33, SAT2, DUSP8, FOXRED2, DBIL5P, MIMS2, NINJ1, TIMM13, ACADVL, SLC35E2B, MLF2, CHCHD10, ZMYND15, EEF1A2, RAB3A,
MKNK2, DPH1, AUH, RPS19BP1, HYAL3, ADM2, H2BC4, SERINC4, ABAT, MARCHF2, CLUL1, NCOR1, MANEA, HMGXB3, COX7C, ZMYND12, DHRS13, ABCD1, ZNF814, FCSK, CCDC87, NPRL2, LOC148413, AGBL3, DYNLL2,
GOT2, SLC25A30, PAXIP1-DT, SELENOP, ADGRG6, GK5, OMA1, TAF6L, PIGO, C3orf18, LPCAT3, C1orf21, MRPS26, AMHR2, CENPBD2P, H2BC12, PHKB, CREB3L4, RIBC1, CENPS-CORT, CUEDC2, DTNB, KLHL26, RNF224, OAZ1,
MPDU1, CIAO3, MTMR9, ZNF485, MED16, E4F1, RNR2, VPS9D1-AS1, ZNF652, OSBPL5, ADAMTS13, KLHL28, DRC3, DMXL1, ACSL3, ZNF358, NECAP1, SSR4P1, GTF2E1, TMEM109, PHKG2, SLC41A1, SARAF, GDF9, APLN,
PYCR1, CASZ1, ARHGEF37, LOC283038, UQCC4, KIAA0319L, PHGDH, ENTPD5, NCDN, TTC23L, LOH12CR2, TTLL12, GDPD1, PASK, ETFA, COQ9, ARFIP2, ETV1, PODXL2, FAM174A, ACSM3, FKBP8, NEDD4L, YWHAE, CREBL2,
HSBP1L1, EPN3, LOC145837, TMEM161A, NPDC1, KMT2E-AS1, CCDC152, CARD14, PLA2G6, PIK3R3, LITATS1, POLD2, BSCL2, VTA1, MRFAP1, TNFSF13, NUDT18, DDRGK1, GPT, TMEM140, MMACHC, PCAT6, GALT, LRRC20, NDRG2,
RPL3, SMPD2, RAB1B, PWWP2B, SLC43A2, LOC100288846, REEP6, PTPN18, UNC119B, TPI1P2, ZNF778, BCYRN1, PHOSPHO2, PTGR2, EXOSC7, FBXL8, MBD3, WDR7, TBC1D9, INCA1, PLGRKT, IMPDH2, PPM1A, PEX12, KBTBD6,
ETFB, PTPRF, LOC100507437, CS, ARL1, C17orf107, SUFU, ZFHX3, IDH1, DLEC1, LOC100507283, BROX, PARP10, HID1, POMGNT1, TMEM205, SLC50A1, CHDH, KLHL27, NFIA, SLC39A6, SERF2-C15ORF63, HSD17B1, UQCC6, PRDX6,
LRRC75B, LOC100147773, ALKBH5, GCSH, ARVCF, TIMMDC1, ZNF552, SHROOM2, GCNT1, ZNF746, LOC100507373, ADPRHL1, UBIAD1, LRRC41, MRPL37, NR4A2, MEAF6, LETM1, ACER2, GTF2H2C, SNTA1, PCK2, SLC25A25, GUSBP1, CCDC154,
ZNF599, SARM1, FMC1, KDM4B, DMAC1, PGP, PIGV, NECAB3, SLC30A9, TSPYL4, LOC100507501, GRSF1, SYNGR2, COBLL1, OSBP, TBC1D17, DHODH, GLTPD2, MRPS16, H2AX, HAGH, GDF15, HAGHL, ZBED5-AS1, ST7,
TMED3, TMEM88, NHSL3, PRRC2A, MIR4800, SNHG19, XPNPEP3, ALDH9A1, ARRDC3-AS1, LOC100289361, NKPD1, CBFA2T2, ZNF248, ZDHHC24, MORC2-AS1, ADCY10, AP1G1, UQCRQ, LRRC27, MORC2, NOL3, SSNA1, CCDC124, MIGA2, FDX2,
DNASE1L2, TAF15, BTBD9, CROT, PRRG2, ST7-OT3, ATP5F1A, DYRK1B, C8orf82, TMEM168, PLA2G12A, PLA2G4B, CCNG2, EVI5L, ORC5, FBF1, PDF, COA4, IMP3, H2BC8, TBL1XR1, KRTCAP3, ZNF561, ZNF444, PCSK4,
COMT, WWP2, MAPK6, FOCAD, PYM1, NDUFAF8, EIF3IP1, BORCS8, CCDC86, C18orf32, EIF4A1, H2AC13, JAKMIP3, SGSM3, U2AF2, MID1IP1, FARSA, LOC728752, ALKBH7, OVGP1, GOLGA1, DOLPP1, SEMA4A, EPB41L4B, IGIP,
ELP6, ZNF419, HSD17B8, FAM86C2P, APPL2, CMTM4, TBC1D9B, NUDT12, IFT74, ZNF76, RPLP0P2, PIERCE1, DENND1A, NUMA1, TEX56P, TMEM8B, CYREN, H3C4, GNL3, RGL2, GASK1B, TMEM186, FAM87B, D2HGDH, LOC100335030,
VPS26B, TMEM9, PIGM, EPHX1, TTC16, LOC100506023, GABPB1-IT1, NEK8, NDUFB1, CBS, IPO13, WDR6, PDP2, OXSM, THOP1, DBNDD1, ZNF610, H2AC6, COQ6, PELI3, TOM1L2, MIF-AS1, MIF, ECI1, SKI,
GBF1, STRA13, TBCA, AACS, STX12, GOLGA3, CAMK2N1, RHOU, WDR88, ZNF714, MRPL24, GRID2IP, TBX10, NXPH4, TUBG1, MT1X, MATCAP1, REPS2, TTC38, LRP3, NFRKB, EFNA3, GOLGA2P7, TRAPPC5, LINC00467,
FAHD1, SLC39A3, DTD2, LSM4, PHF8, PERM1, DCAF11, NEURL4, PITPNA-AS1, SLC35A4, USP22, ZNF780A, THEM6, NSMCE1, ASPHD1, ZSWIM7, ZER1, ANO7, GSS, UBXN6, PPFIBP2, KAT2A, CCDC24, DBI, TSSK2,
C2CD2L, ZNF91, CCDC51, ZNF680, ARSG, TGFBR3L, BRF1, SCAF1, TMEM222, B4GALNT4, TRIM36, NACC1, FBXL15, PIGP, AOC3, TLE6, GSTZ1, HIRIP3, GLYR1, HSD3B7, PRPF19, PAM16, AKTIP, NLRP9, TOLLIP,
GPR137, STX17-AS1, ACAP3, MCCC2, PTCD2, ZNF773, ZNF75D, MPHOSPH6, TIGD7, OGDH, NUBP2, AKT1S1, DFFB, REEP5, GSR, CCDC71, SRM, ZNF396, TMEM184A, SMDT1, JMJD7-PLA2G4B, FAM8A1, AAK1, SCAMP1, BCDIN3D-AS1,
ANKHD1-EIF4EBP3, KIF28P, TARS3, FLJ22184, ACLY, ZNF862, SLC34A3, ATP6V0D1, FAM174B, NMRAL1, PRDX3, SLC25A38, CD27, OXLD1, PRSS27, ADAM15, CBX6, CTBP1-AS, GRB10, CDPF1, TRPM2, H2BC17, LOC653712, NPRL3, RELCH,
SLC35E2A, CLPP, SLC25A17, MAST4, SOX12, RPS6KB2, SPATA1, HDDC3, C12orf57, SNHG4, CAMK2B, SLC2A12, ALG1, MICOS13, UBA6-DT, FBXO15, HMG20B, ACOT2, MCRIP2, MYADML2, CSAD, CHRNE, ZBTB37, MRPL17, MARCKSL1,
DLG5-AS1, LOC283335, HDLBP, ACP4, DHFR, ZNF350, SNORD55, COG8, ATP6V0C, SH3GLB2, IDUA, SESN3, VMO1, KRT10-AS1, RPL36, COQ8A, SMIM45, ZNF264, SPAG5-AS1, ALDH3B2, EIF4G1, DCTPP1, SIRT2, MRPS27, PGAP2,
RHPN1-AS1, ZC3H10, IBA57, UTRN, LINC01128, SLC19A2, THEM4, ABCA7, GTPBP10, FOXRED1, SHROOM3, USP27X-DT, NDRG3, ADI1, TSNAXIP1, NAT1, SMPDL3B, NDUFS5, ZC2HC1C, ST7-AS2, CTBS, COPZ1, NADK2, LOC100506124, PTMS,
PELP1, RPL32, INPP5J, SLC31A1, ANAPC5, CYB5R5, MED29, H2BC15, MAP2K4, ATN1, DDTL, CCDC47, UBXN8, CD27-AS1, PTPMT1, PFKFB1, SEMA3G, LRRC47, TMEM238, RAD23B, ZNF605, VPS13A, CRLS1, FRAT2, ZCCHC2,
CFAP68, MARCHF5, TMC4, NAIP, ZBTB32, NDOR1, BORCS7, RAB18, FAM234B, CRELD1, TXN2, SETD5, EI24, NCOA1, SLC25A23, MMEL1, UAP1, H2AC7, SIGMAR1, CGNL1, ENOPH1, RTL8A, SCAP, NDUFAB1, TBC1D24,
THUMPD1, ATP13A1, BCDIN3D, ZNF33B, RTL6, ATP6V0B, HPS6, LOC257396, RPL13A, NDUFAF1, PCBD2, AP2A2, MED11, ANKRD24, TMT1A, MIP, KLB, POLR3K, UNC45A, TJP1, SCYL1, ST20-AS1, PPDPF, ZNF615, SLC35D4,
ERMARD, LOC642423, VWA1, RGS9BP, ARSD, BAIAP2, DDT, CACFD1, MARS2, PIGN, COQ4, TRMU, H2AC11, ZFP41, SURF1, ANKRD17, LINC01061, GNG13, CLBA1, CRACR2B, MTHFS, CHMP2A, RALGDS, RABGGTA, SPTBN2,
VCP, TAB1, BOLA1, GPT2, DALRD3, SAYSD1, RPS15, ZNF143, ATP6V1F, FAM219B, MISO1, SRP14, SNAP29, AIF1L, EEF2KMT, ZNF232, TMEM256, GRHPR, TXNL4A, MPIG6B, SRD5A3, MMP15, PRR34, SHISA5, AKT2,
MORN3, ZP3, PBRM1, LOC100653061, ARHGAP10, SGTA, KANK3, DCTN6, PAICS, TRMT10A, IQANK1, EARS2, JPT1, ABHD4, GGCT, SNHG8, LOC441124, LAMTOR1, RHBDD2, SLC38A7, BEX3, GLO1, EEF2, ATMIN, EFNA4,
LOC100130746, ELL3, OXCT1, CCT6B

Low expression (329):
CLPTM1, TASOR, AKIRIN2, NMD3, MAP3K7, POU6F1, SLC35D1, SMYD2, PEAK1, DUSP11, MOB1A, SOS1, TMEM50A, FANCL, UBA2, ANXA2, PIK3CA, FUNDC1, SPTBN1, HMG20A, PIBF1, ACTR2, BORA, JAK1, PAPOLG,
SLC7A5, CRIPT, SH3GLB1, ADAM17, INPP1, PPP1R15A, UGP2, NOD1, VPS36, PRELID2, DNAAF10, CASP8AP2, ABI2, SYF2, AGFG1, DIS3, ZNF292, KBTBD2, PPP4R3B, RARS2, PHTF1, PHF19, SERTAD2, RAP1B, POLR3C,
OFD1, FAM171B, TTC31, NMT1, KLHDC1, UQCC1, GTF3C3, CALM2, SMC6, DNAJB6, THSD1, TIMP1, LOC100128130, NAB1, MSH2, KIF18A, LBX2, AP3B1, DDB1, KMO, LOC100506257, MEIS2, PXMP4, SMG9, BFAR,
CCNJ, NOC3L, RP9P, APAF1, UBXN2A, EXOC2, HEATR4, RNGTT, SLC25A43, DPY19L1, FBXO11, KCMF1, DONSON, OAT, HROB, IQGAP1, CIBAR1, USP48, NPTN, VPS54, TGFB1, ATXN7L3, RBM27, ORC3, SERPINH1,
USP12, ASB3, NECAP2, TIPARP, PPP3R1, OPN3, ALMS1, NNT-AS1, TRIM69, LOC100130691, AUP1, ZFTA, NBAS, TMEFF1, PLPBP, B3GNT2, FGFR1OP2, STRN, SEPTIN7, CERK, TTC7A, GORAB, MTBP, COLEC11, GPR75-ASB3,
GNE, TGFB3, XRCC1, CDIN1, QSER1, LAMA2, DNAJB13, WAPL, CEBPZ, PARP6, MITD1, MIR4435-2HG, RHCE, TMLHE, GPN1, PLSCR1, RP9, DCAF13, THUMPD2, RIOX1, PODNL1, ZBTB2, CNTRL, TGOLN2, PCGF1,
S100A3, PRX, VEGFB, ATF6B, PSMD5, CTSC, ANP32E, KLF6, HP1BP3, HNRNPUL1, CWC25, SNPH, PM20D2, OSBPL9, LEPR, CDK17, MRPS10, C1GALT1, TMUB2, MB21D2, SUGT1, HNRNPH3, ERLEC1, PPP1R18, GNPAT,
CEP350, SBF2-AS1, NFU1, KSR1, CYRIB, FCHSD2, RPE, CCT4, NUP37, C5, TAF2, ARHGEF3, RTN2, ZNF619, STAG1, ITGB1BP1, TSN, KIF23, IL27RA, NME4, KLF12, SOCS5, PPM1B, NUDCD1, GPATCH8,
PALM2AKAP2, ASPM, PAX6, TOP2A, SANBR, THADA, ARL4A, WDPCP, DESI2, LOC100506136, MCUB, TFCP2, ELP4, ZNF594, PDE6D, STK24, MICOS10-NBL1, KCNC4, TCF12, IFI27L2, AP3S1, SIK3, ETV5, ZNF655, XRCC4,
CWF19L1, LINC00997, CORO6, SUSD1, GPALPP1, COPB2, RAB1A, SAE1, TBR1, SNX32, RND3, STPG4, RFWD3, LCT, STAT4, NUP107, ING1, NMI, SLF2, ANO6, AGPS, LOC440028, PLP2, BRWD3, ARPC2,
SLC12A4, SOCS3, DGUOK, PAM, SERPINB1, SOS1-IT1, POGLUT3, CKS1B, PLTP, RAP2C, ARHGEF2, SLC46A3, CWC22, RUNX1, P2RX6, LOC100132215, CCDC82, TAF1B, ELP1, RICTOR, DDX18, COA1, SNHG28, SDHAP1, CSRP2,
IER5, PLEKHA4, TMSB4X, MIS18BP1, TRAPPC12, PNO1, AMPD3, SLC35A1, ANKRD36C, TMSB10, S100A5, CD55, FMNL2, IRF1, DMAC2, NNT, AURKA, CD58, TRAF6, NOL8, SRBD1, ERLIN1, ATP10D, PATL1, SMYD5,
SLCO3A1, RGS19, PKD1L3, STAT6, ZNF638, WDSUB1, PAQR7, DDOST, OSBPL7, PLXND1, APLF, TRAF1, GATA3, CNN3, CDK6, FLT3LG, SEMA3A, AP4E1, LOC145694, LPCAT4, SPATA9, CHRAC1, KPNA3, ERO1A, PRICKLE1,
HTRA2, ZNF574, ACSL4, LMCD1
